Organism: Sus scrofa
Source: Gene Ontology annotations
Aspect: biological process
Evidence codes: IEA electronic annotation

Genes annotated directly: involved in, IEA (4):
SMARCA4, ATOH7, SMARCD3, ACTL6A

Further genes annotated to more specific terms (19):
- CRB2 (crumbs cell polarity complex component 2)
- HIPK1 (homeodomain interacting protein kinase 1)
- HIPK2 (homeodomain interacting protein kinase 2)
- LHX1 (LIM homeobox 1)
- MEGF11 (multiple EGF like domains 11)
- NEUROD1 (neuronal differentiation 1)
- NEUROD4 (neuronal differentiation 4)
- NRL
- PROM1 (prominin 1)
- PTF1A (pancreas associated transcription factor 1a)
- PTPRM (protein tyrosine phosphatase receptor type M)
- RDH13 (retinol dehydrogenase 13)
- RP1
- RS1 (retinoschisin 1)
- SAMD7 (sterile alpha motif domain containing 7)
- SOX9 (SRY-box transcription factor 9)
- TFAP2B (transcription factor AP-2 beta)
- TSPAN12 (tetraspanin 12)
- ZHX2 (zinc fingers and homeoboxes 2)

GO term: neural retina development
The progression of the neural retina over time from its initial formation to the mature structure. The neural retina is the part of the retina that contains neurons and photoreceptor cells.
Identifier: GO:0003407
Parent terms: is a animal gross anatomical part developmental process; part of retina development in camera-type eye
Child terms with annotated genes: retina layer formation (10); amacrine cell differentiation (3); retinal bipolar neuron differentiation (1); camera-type eye photoreceptor cell differentiation (6)
